recombinase activating gene 1 deficiency
Homo sapiens, GenCC gene-disease validity submissions

Identifier: MONDO:0000572

Genes (1):
- RAG1 (recombination activating 1): definitive (autosomal recessive, ClinGen) PMID:1547488 PMID:8521468; strong (autosomal recessive, PanelApp Australia) PMID:6823332 PMID:8810255
